Organism: Rattus norvegicus
Source: Gene Ontology annotations
Aspect: biological process
Evidence codes: IDA direct assay; IMP mutant phenotype; ISO sequence orthology

Genes annotated directly (5):
- Ep300 (EP300 lysine acetyltransferase): involved in, IDA PMID:9215639
- Hey2 (hes-related family bHLH transcription factor with YRPW motif 2): acts upstream of or within, ISO
- Pias1 (protein inhibitor of activated STAT, 1): involved in, IMP PMID:16135793
- Hnf1b (HNF1 homeobox B): involved in, IMP PMID:9545279
- Tcf4 (transcription factor 4): involved in, ISO

Further genes annotated to more specific terms (123):
- Taf3 (TATA-box binding protein associated factor 3)
- Sox9 (SRY-box transcription factor 9)
- LOC120097727 (uncharacterized LOC120097727)
- Cdt1 (chromatin licensing and DNA replication factor 1)
- Kat6b (lysine acetyltransferase 6B)
- Chrac1 (chromatin accessibility complex subunit 1)
- Hmgb1 (high mobility group box 1)
- H3f3l1 (H3.3 histone like 1)
- Rsf1 (remodeling and spacing factor 1)
- Taf10 (TATA-box binding protein associated factor 10)
- H4c8 (H4 clustered histone 8)
- Nasp (nuclear autoantigenic sperm protein)
- H3c1 (H3 clustered histone 1)
- Nap1l3
- Kat6a (lysine acetyltransferase 6A)
- Taf9 (TATA-box binding protein associated factor 9)
- Smarca4 (SWI/SNF related BAF chromatin remodeling complex subunit ATPase 4)
- Hist1h2ao (histone cluster 1, H2ao)
- Rad51c (RAD51 paralog C)
- Hmgb2l2 (high mobility group box 2 like 2)
- Hist1h3b (histone cluster 1, H3b)
- Taf2 (TATA-box binding protein associated factor 2)
- Taf12 (TATA-box binding protein associated factor 12)
- H1f8 (H1.8 linker histone)
- Rrn3 (RNA polymerase I transcription factor RRN3)
- Hils1 (histone linker H1 domain, spermatid-specific 1)
- Grwd1 (glutamate-rich WD repeat containing 1)
- Esr1 (estrogen receptor 1)
- Tspy26 (testis specific protein, Y-linked 26)
- H1f5 (H1.5 linker histone, cluster member)
- H3c10 (H3 clustered histone 10)
- Gtf2b (general transcription factor IIB)
- Dr1 (down-regulator of transcription 1)
- Hmbox1 (homeobox containing 1)
- Hmgb2l1 (high mobility group box 2-like 1)
- H4f3 (H1.3 linker histone, cluster member)
- Nfkbiz (NFKB inhibitor zeta)
- LOC317165
- Tspyl1 (TSPY-like 1)
- Slc25a2 (solute carrier family 25 member 2)
- Taf13 (TATA-box binding protein associated factor 13)
- Taf7l (TATA-box binding protein associated factor 7-like)
- Dmc1 (DNA meiotic recombinase 1)
- Donson (DNA replication fork stabilization factor DONSON)
- Tspyl4 (TSPY-like 4)
- Nap1l6
- Sart3 (spliceosome associated factor 3, U4/U6 recycling protein)
- Set (Set nuclear proto-oncogene)
- Setsip (SET like protein)
- H4c1 (H4 clustered histone 1)
- Taf11l1 (TATA-box binding protein associated factor 11 like 1)
- Taf7 (TATA-box binding protein associated factor 7)
- Brca2 (BRCA2, DNA repair associated)
- Ubtf (upstream binding transcription factor)
- Gtf2a2 (general transcription factor 2A subunit 2)
- H2bc1 (H2B clustered histone 1)
- Nap1l2
- Zswim7 (zinc finger, SWIM-type containing 7)
- Macroh2a1 (macroH2A.1 histone)
- ENSRNOG00000064241
- H3f3a (H3.3 histone A)
- Mcmdc2 (minichromosome maintenance domain containing 2)
- H2ab2 (H2A.B variant histone 2)
- Ubtfl2 (upstream binding transcription factor like 2)
- Spidr (scaffold protein involved in DNA repair)
- Nap1l4
- Tspyl2 (TSPY-like 2)
- Setl1 (SET-like protein 1)
- Tspyl5 (TSPY-like 5)
- Gtf2e2 (general transcription factor IIE subunit 2)
- Brf2 (BRF2 general transcription factor 3B subunit)
- Smarca5 (SNF2 related chromatin remodeling ATPase 5)
- Naa60 (N(alpha)-acetyltransferase 60, NatF catalytic subunit)
- H1f0 (H1.0 linker histone)
- H1f6 (H1.6 linker histone, cluster member)
- Nap1l5
- H4cl1 (histone H4C like 1)
- H3c15 (H3 clustered histone 15)
- Macroh2a2 (macroH2A.2 histone)
- Mcm2 (minichromosome maintenance complex component 2)
- Asf1a (anti-silencing function 1A histone chaperone)
- H4c14 (H4 clustered histone 14)
- Rad52 (RAD52 DNA repair protein)
- Tspy1 (testis specific protein, Y-linked 1)
- Nap1l1
- Gtf2e1 (general transcription factor IIE subunit 1)
- Hp1bp3 (heterochromatin protein 1, binding protein 3)
- H1f4 (H1.4 linker histone, cluster member)
- Taf1b (TATA-box binding protein associated factor, RNA polymerase I subunit B)
- Taf6 (TATA-box binding protein associated factor 6)
- Spty2d1 (SPT2 chromatin protein domain containing 1)
- Dnajc9 (DnaJ heat shock protein family (Hsp40) member C9)
- Smarcb1 (SWI/SNF related BAF chromatin remodeling complex subunit B1)
- Padi4 (peptidyl arginine deiminase 4)
- H1f1 (H1.1 linker histone, cluster member)
- H3f3b (H3.3 histone B)
- LOC120103497 (general transcription factor IIH subunit 5-like)
- Chaf1b
- Baz1a (bromodomain adjacent to zinc finger domain, 1A)
- Taf8 (TATA-box binding protein associated factor 8)
- Npm1 (nucleophosmin 1)
- H3c13 (H3 clustered histone 13)
- Setl2 (SET-like protein 2)
- Polr1e (RNA polymerase I subunit E)
- Asf1b (anti-silencing function 1B histone chaperone)
- Taf1 (TATA-box binding protein associated factor 1)
- H1f10 (H1.10 linker histone)
- Taf5 (TATA-box binding protein associated factor 5)
- Baz2a (bromodomain adjacent to zinc finger domain, 2A)
- Taf1c (TATA-box binding protein associated factor, RNA polymerase 1 subunit C)
- H1f2 (H1.2 linker histone, cluster member)
- Smyd3 (SET and MYND domain containing 3)
- Tbp (TATA box binding protein)
- Hmgb2 (high mobility group box 2)
- Taf4 (TATA-box binding protein associated factor 4)
- Brf1 (BRF1 general transcription factor IIIB subunit)
- Pole3 (DNA polymerase epsilon 3, accessory subunit)
- Gtf2h5 (general transcription factor IIH subunit 5)
- Taf11 (TATA-box binding protein associated factor 11)
- Gtf2f2 (general transcription factor IIF subunit 2)
- Shprh (SNF2 histone linker PHD RING helicase)
- Swsap1 (SWIM-type zinc finger 7 associated protein 1)
- Taf6l (TATA-box binding protein associated factor 6 like)

GO term: protein-DNA complex assembly
The aggregation, arrangement and bonding together of proteins and DNA molecules to form a protein-DNA complex.
Identifier: GO:0065004
Synonyms: DNA-protein complex assembly
Parent terms: is a protein-containing complex assembly; is a protein-DNA complex organization
Child terms with annotated genes: DNA recombinase assembly (8); nucleotide-excision repair, preincision complex assembly (2); nucleosome assembly (72); pre-replicative complex assembly (1); transcription preinitiation complex assembly (38); DNA replication preinitiation complex assembly (2); telomere-telomerase complex assembly (1)
